CCBE1 (Homo sapiens): relations recorded in curated interaction databases

CCBE1 interacts with CEP55 (IntAct/BioGRID) [PMID 25416956, 32296183]; COPS6 (IntAct/BioGRID) [PMID 32296183]; FBXO28 (BioGRID) [PMID 33961781]; FBXO7 (BioGRID) [PMID 27503909]; FKBP15 (BioGRID) [PMID 33961781]; FXR1 (IntAct/BioGRID) [PMID 21653829]; H2BC5 (IntAct/BioGRID) [PMID 30021884]; INCA1 (IntAct/BioGRID) [PMID 32296183]; KLHL12 (IntAct/BioGRID) [PMID 25416956, 32296183]; KRT27 (IntAct/BioGRID) [PMID 32296183]; KRT36 (IntAct/BioGRID) [PMID 32296183]; LNX1 (IntAct/BioGRID) [PMID 32296183]; POTEF (BioGRID) [PMID 33961781]; SIAH2 (IntAct/BioGRID) [PMID 21988832]; SLC25A31 (BioGRID) [PMID 33961781]; STX11 (IntAct/BioGRID) [PMID 25416956]; TOX4 (IntAct/BioGRID) [PMID 21988832]; VASP (BioGRID) [PMID 33961781].